Organism: Homo sapiens
Source: Enrichr library Jensen DISEASES
Set type: genes associated with a disease
Resource: http://diseases.jensenlab.org/

Genes (19):
AIFM1 CARS2 COQ4 DARS2 ELOVL7 FASTKD1 FASTKD2 FASTKD3 FBXL4 MRPS16 NDUFA1 NDUFA8 NDUFAF2 NDUFAF4 NPTX2 POLG RARS2 RNR2 TSFM

Set: Mitochondrial encephalomyopathy
